GO term: regulation of CD8-positive, alpha-beta T cell activation
Species: Macaca mulatta
Database: Gene Ontology annotations
Description: Any process that modulates the frequency, rate or extent of CD8-positive, alpha-beta T cell activation.
Identifier: GO:2001185
Parent terms: is a regulation of alpha-beta T cell activation
Regulates: regulates CD8-positive, alpha-beta T cell activation
Child terms with annotated genes: regulation of CD8-positive, alpha-beta T cell differentiation (5); regulation of CD8-positive, alpha-beta T cell proliferation (5); negative regulation of CD8-positive, alpha-beta T cell activation (7); positive regulation of CD8-positive, alpha-beta T cell activation (5)
Aspect: biological process
Evidence codes: IEA electronic annotation

Genes annotated directly (1):
- CRTAM (cytotoxic and regulatory T cell molecule): involved in, IEA

Further genes annotated to more specific terms (14):
- CBFB (core-binding factor subunit beta)
- CD274 (CD274 molecule)
- DAPL1 (death associated protein like 1)
- HFE (homeostatic iron regulator)
- IRF1 (interferon regulatory factor 1)
- LILRB1 (leukocyte immunoglobulin like receptor B1)
- MAMU-E (major histocompatibility complex, class I, E)
- MAPK8IP1 (mitogen-activated protein kinase 8 interacting protein 1)
- NCKAP1L (NCK associated protein 1 like)
- PTPN22 (protein tyrosine phosphatase non-receptor type 22)
- RUNX3 (RUNX family transcription factor 3)
- SOCS1 (suppressor of cytokine signaling 1)
- VSIR (V-set immunoregulatory receptor)
- ZBTB7B (zinc finger and BTB domain containing 7B)
